# SETD7 (SET domain containing 7, histone lysine methyltransferase)

Organism: Homo sapiens
Source: TransmiR v3, ChIP-seq

Level 1: binding at a predicted promoter (1):
hsa-mir-12136
